Sterol O-acyltransferase (SOAT)
Therapeutic Target Database, clinical trial target

Gene: SOAT1; SOAT2
Synonyms: Cholesterol acyltransferase; Acyl-coenzyme A:cholesterol acyltransferase; ACAT; ACACT
Function: Catalyzes the formation of fatty acid-cholesterol esters, which are less soluble in membranes than cholesterol. Plays a role in lipoprotein assembly and dietary cholesterol absorption. In addition to its acyltransferase activity, it may act as a ligase. May provide cholesteryl esters for lipoprotein secretion from hepatocytes and intestinal mucosa.

Drugs by highest clinical status
Phase 1: ATR-101 (modulator)
